hereditary spastic paraplegia 83
Homo sapiens, Rat Genome Database disease ontology annotations

A hereditary spastic paraplegia characterized by progressive lower limb spasticity resulting in gait instability that has material basis in homozygous or compound heterozygous mutation in the HPDL gene on chromosome 1p34.1.

Identifier: DOID:0112346
Synonyms: spastic paraplegia 83 autosomal recessive; SPG83
Parent terms: is a autosomal recessive disease; is a hereditary spastic paraplegia
Evidence codes: IAGP association of genotype and phenotype

Genes annotated directly (1):
- HPDL (4-hydroxyphenylpyruvate dioxygenase like): IAGP from OMIM; IAGP from ClinVar PMID:25741868
